GO term: posterior lateral line neuromast development
Species: Danio rerio
Database: Gene Ontology annotations
Description: The process whose specific outcome is the progression of the posterior lateral line neuromast over time, from its formation to the mature structure. The neuromast is the sensory receptor of the anterior lateral line system and is composed of a population of sensory hair cells, and nonsensory supporting cells and mantle cells. Neuromast are located superficially on the epithelium or in lateral line canals.
Identifier: GO:0048919
Parent terms: is a neuromast development; part of posterior lateral line development
Child terms with annotated genes: posterior lateral line neuromast deposition (7); posterior lateral line neuromast hair cell differentiation (10); posterior lateral line neuromast mantle cell differentiation (1)
Aspect: biological process
Evidence codes: IGI genetic interaction; IMP mutant phenotype

Genes annotated directly (10):
- llgl1 (LLGL scribble cell polarity complex component 1): acts upstream of or within, IMP PMID:19208766
- atoh1a (atonal bHLH transcription factor 1a): acts upstream of or within, IMP PMID:18599504
- atp2b1a (ATPase plasma membrane Ca2+ transporting 1a): acts upstream of or within, IMP PMID:19218514; IMP PMID:21084119
- rspo3 (R-spondin 3): acts upstream of or within, IMP PMID:23637337
- llgl2 (LLGL scribble cell polarity complex component 2): acts upstream of or within, IMP PMID:19208766
- lef1 (lymphoid enhancer binding factor 1): acts upstream of or within, IMP PMID:23637337
- shroom3 (shroom family member 3): acts upstream of or within, IMP PMID:23136387
- slc12a5b (solute carrier family 12 member 5b): acts upstream of or within, IGI with ZFIN:ZDB-MRPHLNO-110929-6, ZFIN:ZDB-MRPHLNO-130220-5 PMID:23300475; IMP PMID:23300475
- abhd12 (abhydrolase domain containing 12, lysophospholipase): acts upstream of or within, IMP PMID:27890673
- smad5 (SMAD family member 5): acts upstream of or within, IMP PMID:25603803

Further genes annotated to more specific terms (14):
anos1a, anos1b, gpr156, hcn1, insm1a, irx4a, lbx2, lrp5, neurod1, phf8, s1pr2, stat3, tmem132e, tnfrsf19
